ATP8B2
Homo sapiens, miEAA, miRTarBase mature

microRNAs (28):
- hsa-miR-1227-3p
- hsa-miR-124-3p
- hsa-miR-18a-3p
- hsa-miR-20a-5p
- hsa-miR-2115-3p
- hsa-miR-3160-3p
- hsa-miR-331-3p
- hsa-miR-335-5p
- hsa-miR-3689d
- hsa-miR-377-5p
- hsa-miR-423-3p
- hsa-miR-4311
- hsa-miR-4487
- hsa-miR-455-3p
- hsa-miR-487a-5p
- hsa-miR-487b-5p
- hsa-miR-5186
- hsa-miR-550b-2-5p
- hsa-miR-558
- hsa-miR-6086
- hsa-miR-6134
- hsa-miR-6499-3p
- hsa-miR-6516-5p
- hsa-miR-665
- hsa-miR-6840-3p
- hsa-miR-6851-5p
- hsa-miR-6880-5p
- hsa-miR-7847-3p
